Gene list: SEMAXANIB
Species: Homo sapiens
Database: Harmonizome dataset DGIdb Drug Targets 2026
Link: https://dgidb.org/results?searchType=drug&searchTerms=SEMAXANIB
Set type: drug
Association: protein-drug associations by data aggregation and curation
Measurement: association by data aggregation

Genes (15):
- APOBEC3F (apolipoprotein B mRNA editing enzyme catalytic subunit 3F)
- FLT1 (fms related receptor tyrosine kinase 1)
- FLT3 (fms related receptor tyrosine kinase 3)
- APOBEC3G (apolipoprotein B mRNA editing enzyme catalytic subunit 3G)
- KIT (KIT proto-oncogene, receptor tyrosine kinase)
- KDR (kinase insert domain receptor)
- FLT4 (fms related receptor tyrosine kinase 4)
- MPHOSPH8 (M-phase phosphoprotein 8)
- PDGFRB (platelet derived growth factor receptor beta)
- DRD1 (dopamine receptor D1)
- YES1 (YES proto-oncogene 1, Src family tyrosine kinase)
- USP1 (ubiquitin specific peptidase 1)
- KCNH2 (potassium voltage-gated channel subfamily H member 2)
- MAPT (microtubule associated protein tau)
- EHMT2 (euchromatic histone lysine methyltransferase 2)
